# YMB-1-E

Organism: Homo sapiens
Source: Harmonizome dataset Sanger Dependency Map Cancer Cell Line Proteomics
Set type: cell line
Association: gene-cell line associations by differential expression of genes across cell lines
Measurement: protein expression by mass spectrometry

cell line derived from Breast Carcinoma Metastasis (Cell Model Passports, SIDM01261)

Higher abundance (98):
CRAT, PIP4K2C, BLVRB, RNPEP, G6PD, CHD2, SEPHS2, NOL3, COMT, SLC39A11, BROX, SRCAP, CNRIP1, ASCL4, PHKG2, USP5, ACP2, DNPEP, PGP, FH, NENF, EDC4, STUB1, TRAPPC3, ASMTL,
ESRP2, THSD7A, ANXA7, PLEKHF2, APOD, LRBA, POLD1, DCXR, DHX40, HELLS, NIT1, PDXDC1, GPATCH3, GUK1, SHTN1, REEP6, SOD1, TSTD1, SNX27, GPD1L, LOC100507393, CALHM2, GAK, SEC16A, PLEKHF1,
CORO1B, ZFYVE19, GSTT1, MAP3K3, SHOC2, ARFIP2, DNPH1, MAP3K7, PNPO, GTF2E2, WDR26, SSH3, FBP1, C11orf52, CTTN, NVL, ALDH4A1, ZNRF2, SNX9, PPFIA1, NHERF2, FASN, MLF2, C1orf35, CYB5A,
NHERF1, SELENBP1, MROH6, FERMT2, GGCT, YRDC, DHRS3, WDR6, BPNT1, CCDC6, FKBP4, PPP1R3D, SORD, MAPK3, CCS, CSNK1D, RAPGEF2, PIK3R2, FMNL1, FKBP15, PDCD4, GGPS1, PPT1

Lower abundance (99):
PARN, WDR70, ILF2, NOP58, RNF5, PSIP1, SPAG7, HACD3, MSL1, NUP35, APP, HNRNPA0, KRI1, SNRPB2, RCL1, CEP295NL, NBN, RBM12B, ATAD3B, ELAVL4, FLNC, NME6, SF3B1, RBMX2, NOC4L,
SF3A3, CLASP1, FAS, IFIT5, MTHFD1L, TPX2, NID1, RHEB, LOC101929355, MED1, SLC25A22, POLR2F, AURKB, HAUS6, EFTUD2, S100A1, YME1L1, ASB7, GNB1, HNRNPUL2, ADPGK, MRPS11, MATR3, DUS3L, TMEM126A,
RBM22, WDR3, RBM45, WDR36, SNRPD3, NOL10, SYPL1, ZC3H13, MEAF6, WDR46, POLE3, BUD31, PLRG1, CLDN3, KIF2C, MSH3, RAC3, TOP2A, FBL, XRN2, HNRNPU, EFL1, HNRNPA1, KHK, UBTD1,
SIL1, DDX5, ATP2B1, PDP1, PRPF19, SOAT1, NOP56, KDSR, AGPAT1, CFAP20, EIF2B2, SFPQ, NUP37, PSMG3, MAFG, NUP50, MTX3, ISY1, SERPINA10, PHF3, MARCKS, HDAC2, WDR74, MANBAL

Link: https://cellmodelpassports.sanger.ac.uk/passports/SIDM01261
